Organism: Xenopus tropicalis
Source: Gene Ontology annotations
Aspect: molecular function
Evidence codes: IEA electronic annotation

Genes annotated directly (1):
- cyb5r4 (cytochrome b5 reductase 4): enables, IEA

Further genes annotated to more specific terms (4):
cyb5r2, cyb5r1, por, cyb5r3

GO term: oxidoreductase activity, acting on NAD(P)H, heme protein as acceptor
Catalysis of an oxidation-reduction (redox) reaction in which NADH or NADPH acts as a hydrogen or electron donor and reduces a heme protein.
Identifier: GO:0016653
Synonyms: oxidoreductase activity, acting on NADH or NADPH, haem protein as acceptor
Parent terms: is a oxidoreductase activity, acting on NAD(P)H
Child terms with annotated genes: NADPH-hemoprotein reductase activity (1); cytochrome-b5 reductase activity, acting on NAD(P)H (4)
